Streptomyces exfoliatus: curated Gene Ontology annotations
Source: UniProt-GOA
Evidence codes: IDA direct assay; ISS sequence or structural similarity; TAS traceable author statement

pentalenolactone biosynthetic process (biological process, GO:1901780)
- penD (Pentalenolactone F synthase): involved in, IDA PMID:21250661
- penE (Pentalenolactone D synthase): involved in, IDA PMID:21250661
- penM (Pentalenolactone synthase): involved in, IDA PMID:21284395

proteolysis (biological process, GO:0006508)
- lieA (Leupeptin-inactivating enzyme 1): involved in, IDA PMID:9531495
- lieB (Leupeptin-inactivating enzyme 2): involved in, ISS

extracellular region (cellular component, GO:0005576)
- lieA: located in, TAS PMID:9531495

calcium ion binding (molecular function, GO:0005509)
- lieA: enables, TAS PMID:9531495

heme binding (molecular function, GO:0020037)
- penM: enables, IDA PMID:21284395

iron ion binding (molecular function, GO:0005506)
- penM: enables, IDA PMID:21284395

metallopeptidase activity (molecular function, GO:0008237)
- lieA: enables, IDA PMID:9531495
- lieB: enables, ISS

oxidoreductase activity, acting on paired donors, with incorporation or reduction of molecular oxygen, NAD(P)H as one donor, and incorporation of one atom of oxygen (molecular function, GO:0016709)
- penE: enables, IDA PMID:21250661

oxidoreductase activity, acting on the CH-CH group of donors, iron-sulfur protein as acceptor (molecular function, GO:0016636)
- penM: enables, IDA PMID:21284395

zinc ion binding (molecular function, GO:0008270)
- lieA: enables, TAS PMID:9531495
